Organism: Homo sapiens
Source: Harmonizome dataset GO Biological Process Annotations 2023
Set type: biological process
Association: gene-biological process associations from curated gene annotations
Measurement: association by literature curation

Genes (12):
- AOC1 (amine oxidase copper containing 1)
- DBH (dopamine beta-hydroxylase)
- GATA3 (GATA binding protein 3)
- GCH1 (GTP cyclohydrolase 1)
- INSM1 (INSM transcriptional repressor 1)
- MOXD1 (monooxygenase DBH like 1)
- MOXD2P (monooxygenase DBH like 2, pseudogene)
- PAH (phenylalanine hydroxylase)
- PNMT (phenylethanolamine N-methyltransferase)
- SNCA (synuclein alpha)
- TGFB2 (transforming growth factor beta 2)
- TH (tyrosine hydroxylase)

Gene set: catecholamine biosynthetic process
The chemical reactions and pathways resulting in the formation of any of a group of physiologically important biogenic amines that possess a catechol (3,4-dihydroxyphenyl) nucleus and are derivatives of 3,4-dihydroxyphenylethylamine. (Gene Ontology, GO_0042423)
Link: http://amigo.geneontology.org/amigo/term/GO_0042423
